GO term: interleukin-3-mediated signaling pathway
Species: Gallus gallus
Database: Gene Ontology annotations
Description: The series of molecular signals initiated by interleukin-3 binding to its receptor on the surface of a target cell, and ending with the regulation of a downstream cellular process, e.g. transcription.
Identifier: GO:0038156
Synonyms: IL-3-mediated signaling pathway; interleukin-3-mediated signalling pathway
Parent terms: is a cytokine-mediated signaling pathway
Aspect: biological process
Evidence codes: IBA biological aspect of ancestor; IEA electronic annotation

Genes annotated directly (3):
- CSF2RB (colony stimulating factor 2 receptor beta common subunit): involved in, IBA
- JAK2 (Janus kinase 2): involved in, IEA
- CRCBL (cytokine receptor common subunit beta-like): involved in, IBA
